amyloidosis, primary localized cutaneous, 3
Homo sapiens, GenCC gene-disease validity submissions

Identifier: MONDO:0054765

Genes (1):
- GPNMB (glycoprotein nmb): moderate (autosomal recessive, Ambry Genetics); strong (autosomal recessive, Labcorp Genetics (formerly Invitae)) PMID:29336782; definitive (autosomal recessive, G2P) PMID:29336782 PMID:34551863; strong (autosomal recessive, PanelApp Australia) PMID:29336782
